Kinase: ROR2 (ROR family WNT receptor 2)
Species: Homo sapiens
Database: KEA3, STRING.bind library
Content: physical partners from STRING

Interacting proteins (51):
- A1BG-AS1 (A1BG antisense RNA 1)
- BDNF (brain derived neurotrophic factor)
- BIRC6 (baculoviral IAP repeat containing 6)
- BMPR1B (bone morphogenetic protein receptor type 1B)
- CASK (calcium/calmodulin dependent serine protein kinase)
- CRK (CRK proto-oncogene, adaptor protein)
- CRKL (CRK like proto-oncogene, adaptor protein)
- CTHRC1 (collagen triple helix repeat containing 1)
- DLG5 (discs large MAGUK scaffold protein 5)
- DVL2 (dishevelled segment polarity protein 2)
- FLNA (filamin A)
- FRS2 (fibroblast growth factor receptor substrate 2)
- FZD2 (frizzled class receptor 2)
- FZD4 (frizzled class receptor 4)
- FZD5 (frizzled class receptor 5)
- FZD6 (frizzled class receptor 6)
- FZD7 (frizzled class receptor 7)
- GRAP (GRB2 related adaptor protein)
- GRAP2 (GRB2 related adaptor protein 2)
- GRAPL (GRB2 related adaptor protein like)
- GRB2 (growth factor receptor bound protein 2)
- GRID2IP (Grid2 interacting protein)
- IGDCC3 (immunoglobulin superfamily DCC subclass member 3)
- IRS1 (insulin receptor substrate 1)
- IRS2 (insulin receptor substrate 2)
- LNX1 (ligand of numb-protein X 1)
- LRP5 (LDL receptor related protein 5)
- MAGI3 (membrane associated guanylate kinase, WW and PDZ domain containing 3)
- NGF (nerve growth factor)
- NTF3 (neurotrophin 3)
- NTF4 (neurotrophin 4)
- PATJ (PATJ crumbs cell polarity complex component)
- PDZD2 (PDZ domain containing 2)
- PLAA (phospholipase A2 activating protein)
- PLCG1 (phospholipase C gamma 1)
- PLCG2 (phospholipase C gamma 2)
- PTPRA (protein tyrosine phosphatase receptor type A)
- PTPRD (protein tyrosine phosphatase receptor type D)
- PTPRE (protein tyrosine phosphatase receptor type E)
- PTPRF (protein tyrosine phosphatase receptor type F)
- PTPRS (protein tyrosine phosphatase receptor type S)
- SDK2 (sidekick cell adhesion molecule 2)
- SGK3 (serum/glucocorticoid regulated kinase family member 3)
- VANGL2 (VANGL planar cell polarity protein 2)
- WNT2 (Wnt family member 2)
- WNT2B (Wnt family member 2B)
- WNT3 (Wnt family member 3)
- WNT3A (Wnt family member 3A)
- WNT4 (Wnt family member 4)
- WNT5A (Wnt family member 5A)
- WNT5B (Wnt family member 5B)
